Regulator: ASCL3 (achaete-scute family bHLH transcription factor 3)
Organism: Homo sapiens
Source: RegNetwork

Targets (4):
ASCL3, GTF2A1L, MYOD1, TCF3
